Gene set: CASP8 Activity Is Inhibited R-HSA-5218900
Species: Homo sapiens
Database: Enrichr library Reactome 2022
Set type: genes taking part in a curated pathway
Resource: https://reactome.org/download-data

Genes (11):
TNFSF10, CASP8, FASLG, TRADD, TANK, TNFRSF10A, TNFRSF10B, FASN, FADD, CFLAR, RIPK1
